protein O-linked glycosylation
Candida albicans SC5314, Gene Ontology annotations

A glycoprotein biosynthetic process starting with the covalent linkage of carbohydrate or carbohydrate derivative unit via a glycosidic bond to the oxygen atom of a serine, threonine, hydroxylysine, hydroxyproline or tyrosine side chain in a protein, which can be further elongated with the sequential addition of sugar units resulting in the formation of a protein O-linked glycan.

Identifier: GO:0006493
Synonyms: protein amino acid O-linked glycosylation
Parent terms: is a glycoprotein biosynthetic process
Child terms with annotated genes: protein O-linked glycosylation via mannose (11)
Aspect: biological process
Evidence codes: IBA biological aspect of ancestor; IDA direct assay; IEA electronic annotation; IGI genetic interaction; IMP mutant phenotype; ISS sequence or structural similarity

Genes annotated directly (9):
- PMT5 (putative dolichyl-phosphate-mannose--protein mannosyltransferase): acts upstream of or within, IEA; ISS PMID:15659169
- DPM3 (Dpm3p): acts upstream of or within, IMP PMID:26299246
- GDA1 (guanosine diphosphatase): acts upstream of or within, IMP PMID:12455990
- PMT6 (dolichyl-phosphate-mannose-protein mannosyltransferase): acts upstream of or within, ISS PMID:10809683; ISS PMID:15659169
- DPM1 (dolichyl-phosphate beta-D-mannosyltransferase): acts upstream of or within, IMP PMID:26299246
- PMT1 (dolichyl-phosphate-mannose-protein mannosyltransferase): acts upstream of or within, IGI with SGD:S000002253 PMID:9694829; IMP PMID:9694829; ISS PMID:15659169
- PMT2 (dolichyl-phosphate-mannose-protein mannosyltransferase): acts upstream of or within, ISS PMID:15659169
- PMT4 (dolichyl-phosphate-mannose-protein mannosyltransferase): acts upstream of or within, ISS PMID:15659169
- MNT1 (alpha-1,2-mannosyltransferase KTR1): acts upstream of or within, IMP PMID:9636208; IDA PMID:22326920 | involved in, IBA

Genes annotated directly: involved in, IBA (10):
- MNT2 (alpha-1,2-mannosyltransferase KRE2)
- MNN15 (putative alpha-1,3-mannosyltransferase)
- MNN14 (Mnn14p)
- MNT4 (Mnt4p)
- MNT3 (Mnt3p)
- KTR2 (mannosyltransferase)
- MNN12 (alpha-1,3-mannosyltransferase)
- MNN13 (Mnn13p)
- MNN1 (Mnn1p)
- KTR4 (putative mannosyltransferase)

Further genes annotated to more specific terms (3):
BMT1, BMT3, DOM34
